# Decreased female libido

Organism: Homo sapiens
Source: Human Phenotype Ontology gene annotations

Diminished sexual desire in female.

Genes with this phenotype in their diseases (4):
- AIP (AHR interacting HSP90 co-chaperone): Prolactinoma (ORPHA:2965, very frequent)
- CDH23 (cadherin related 23): TSH-secreting pituitary adenoma (ORPHA:91347, frequent); Prolactinoma (ORPHA:2965, very frequent)
- FSHB (follicle stimulating hormone subunit beta): Isolated follicle stimulating hormone deficiency (ORPHA:52901, frequent)
- MEN1 (menin 1): Prolactinoma (ORPHA:2965, very frequent)

Identifier: HP:0030018
Synonyms: Decreased female sex drive
Parent terms: is a Female sexual dysfunction; is a Decreased libido
